Primary somatosensory area, lower limb, layer 4
Mus musculus, Enrichr library Allen Brain Atlas

Set type: genes expressed above or below the brain average in a brain structure
Resource: http://www.brain-map.org/

Up-regulated or higher (301):
Pcdha6 Acvr1c Mmgt1 Dlgap1 Abhd14a Tnrc18 Spats2l Capn5 Psmb10 Cyb5d1 Jsrp1 Egf Il17ra Vps50 Rfesd Ubl4a Magi3 Stard8 Tapt1 Tep1 CLEC18B E2f8 Gdf6 Tdg Fst
Acap1 Nt5c Gins2 Prag1 Lmtk2 Zc4h2 Kcnb1 Plekha4 Lrig3 Sec11a Acrv1 Tmem14a Gadd45b Abraxas1 Hdhd5 Eef2kmt Dll4 Slc9a9 Gpam Katnal1 Lsm6 Mkrn2 Cebpe Mylk3 Dnajc21
Dpp3 Hspb3 Tcf21 Pla2g2e Clps Gpr146 Vax1 Caprin2 Ranbp3 Dhh Rassf3 Glt8d2 Adamdec1 Chmp4c Lrrc57 Tmem215 Cyld Ift70b Gca Mical2 Fbxl7 Bmf Stap1 Upb1 C2ORF82
Prickle1 Unc45a Bmp1 Tada1 Bdkrb1 Foxc1 Tmem132d Hmgcr Gsg1l Pak6 Enpp2 Gpa33 Padi4 Chrm3 Hes5 Pcid2 Ccdc92 Mical3 Ppp1r37 Arhgap30 Pcdhb4 Egln1 Brf2 Slc16a13 Dpep3
Fzd9 Sinhcaf Map7d3 Klhl10 Lingo2 CYP4F8 Rpl27 Klrg2 Prps1l1 C15ORF40 Fgf8 C17ORF53 Rnase13 Tspan14 Lrg1 Adrb1 C2ORF49 Myl2 Mtus2 Ovgp1 Utp25 Nrl Rbm5 Slc10a1 Spag5
Vps26c Actr8 Dync2i1 Wnt10a Tbc1d22b Rad51c Ccdc18 Itgav C9ORF85 C17ORF99 Fam168b Tlr1 Nlk Myom3 Melk Kcna6 Pir Gipc1 Ces4a Snrnp35 Kcnmb2 Zgpat C17ORF50 Lpar2 Diaph3
Ttbk1 Tgm4 Atoh8 Kntc1 Zbtb45 Imp3 Efna5 Mei4 Ubash3a Shank2 Setd2 Tbc1d16 Hoxc12 Ptf1a Jdp2 H1f6 Dhx8 Aicda Foxh1 Nol4 Hrh2 Dpp8 Rpap3 Trim47 Tnfrsf18
Tlnrd1 Krt77 Tbc1d30 Ccin Zdhhc8 Myh3 Septin8 Hpgds Psmg3 C2cd4a Rorb Usp51 Man1a2 Opcml Apbb1 Bpifa2 Fkbp7 Rdm1 Hlx Pcsk1 Ormdl2 Afap1l1 Cdh19 Thumpd2 Fadd
Acsm3 Ttc13 Abcb7 Dcaf1 Ankrd42 Smtnl1 Lpxn Foxg1 Asgr2 Mpz Cdca8 Rgmb Nr4a1 Il1f10 Mrps17 C11ORF68 Foxo3 Ccl20 Igfbp6 Rbm11 Dnase1l2 Sirt6 Tg Rac3 Cd3g
Opn1sw Stat4 Tnfrsf13c Tmem214 Raph1 Arpp19 Rad54l2 Dact2 Hhipl1 Rragd Cdk19 CCL21 Tmem167 C15ORF39 Tsga10ip Slc27a5 Smchd1 Camta2 Cldn23 Krt35 Acer3 Arhgef25 Mrpl53 Tmem11 Arl16
Tmem45a Adat1 OR4C45 Poli Nectin3 Tusc1 Sytl2 Slc26a9 Hoxa6 Sh2b2 Zfp74 Ncapg Ankrd53 Ubtd2 Cacng2 Dhrs7c Spry2 Mapk4 Prex1 Rapgef1 Slc9a5 Myh4 Rgs20 Lrrc4 Gnl2
C10ORF2 Baiap2l2 Procr Pnlip Amdhd1 Ctu1 Epor Crybb1 Qtman Abl1 Rasgrf2 Pias3 Kcnh3 Pak5 Pdp1 Septin1 Atg9a Fpgt Sypl2 Ptgfrn Noc4l Mrps34 Tmem82 Cbr3 Nudt13
Mtx1

Down-regulated or lower (300):
Jup, Cryab, Tshz2, Heatr5b, LOC730159, Wsb1, Folr2, Raf1, Crygb, Cd99l2, Alkbh8, Edil3, Llgl2, Itih3, Copb2, Tulp4, Crat, Dpysl3, Pacs2, Pudp, Aaas, Osbpl9, Plk3, Mcm8, Chst2,
Cnn3, Cgnl1, Cntln, Snx20, Ahsg, Lpar1, C16ORF62, Aarsd1, Ncs1, Wtip, Zfp518a, Pla2g4c, Plcd1, Nfatc2ip, Hs6st2, C19ORF81, Adcy5, Nus1, Fam20c, Brca1, Ermap, Selenop, Akr1d1, Cmtm5, Capza1,
Atp11a, Wscd1, Tmpo, Mgat4c, Lrrc63, Or4c3, Pigp, Atic, Bzw1, Umod, Tspan6, Adam28, Tnk1, Plp1, Krt25, Steap4, Plac8, S100a16, Btd, Nde1, Calb2, Ms4a3, Igf2, Klkb1, Idh2,
Rhog, Mog, Ccdc81, Qki, Bpi, Clic6, Atp1a2, Arrdc3, Spo11, Ppm1n, Bcat1, Zswim2, Ncam1, Igdcc4, Abcd4, Zfp618, Adamts5, Prkar2a, Gjc3, Camsap1, Cyp51, Rbm4, Iqcf1, Zhx3, Vps4a,
Gfra1, Tbcd, Cbln3, Phactr2, Yif1a, Tcea3, Limk2, Gpr171, Tln1, Lgsn, Slc38a4, Letmd1, Dcn, Ca13, Rc3h1, Maged2, Ttc39a, C4ORF36, Nipsnap3a, Gkap1, Htr1b, Fgfr2, Abat, Gal, Insig1,
Rpl30, Gatm, Endod1, Col6a6, Frmd4b, Rpn2, Ptrh2, Klhl34, Ldlr, Traf3ip2, Dnmt3b, Dennd5a, Tspan4, Mospd1, Col16a1, Ppcs, Htr2c, Isoc1, Casq1, Btbd16, Vdac3, Cldn11, Slc6a9, Dcaf10, Arhgef10,
Mag, Mafk, Rasgrp3, Glb1l3, Sigirr, Orai1, Cdk18, Scarb1, Trpm3, Alkbh3, Scand1, Slc4a2, Dqx1, Rps12, Ap3s2, Art5, Rnf151, Smoc1, Apeh, Gmps, Fbxl4, Slc5a3, Gc, Cisd2, Nrsn1,
Cd81, Mlana, Rfk, Itgb1bp1, Ndufaf2, Cnpy1, Gpr139, Bcan, Sh2d1b1, Mbp, Col4a5, Radil, Ythdf2, C1ql2, Stk32a, Ret, Mobp, Sms, Fgfr1, Ndrg1, SERPINB1, Pcsk6, Clptm1l, Ca14, Pip5kl1,
Nr2e3, Hmgcs2, Carhsp1, Thsd7b, Aspa, Clec1a, Sema6d, Qdpr, Ca2, Cdk5, Fads1, Spock2, Dcc, Mdc1, Arl2, Tppp3, Rorc, Glra2, Stat3, Rinl, Ehd4, Edem1, Daam2, Col24a1, Dcp1b,
Tbrg4, Aldh1a2, Npc1, KIAA0930, Zfp667, Tspan2, Mylk, Tmem236, Tmem163, Atp6ap2, Slc17a6, Cdh24, TAS2R7, Abhd4, Fbxo5, Sema6a, Galr1, Slc38a1, Fzd8, Rftn1, Mpdu1, Lgals8, Lypd3, Gpr62, Map2k6,
Cct4, Plekhf2, Crybg2, Smad7, Top1mt, Fa2h, Mid2, Kndc1, Gltp, Zbtb20, Bpifa1, Dbi, Aqp4, Sox10, Nrsn2, C17ORF74, Plcb3, Stk4, ZNF208, Cds2, Mgarp, Il17rb, Npbwr1, Tmem150c, Ly6g5b,
Tmigd1, Hopx, Spz1, Rassf2, ACSM2A, Lats1, Tmem63a, Minar1, Slc36a4, Npr1, Tbkbp1, Ephb1, Gpr137, Zcchc12, Lmo1, Galnt1, Shh, Fbxl13, Zdhhc3, Vat1l, Mc4r, Lrrc42, Lypd4, Plekhh1, Atf3
